Organism: Homo sapiens
Source: miEAA, miRTarBase mature

microRNAs (4):
hsa-miR-124-3p hsa-miR-221-3p hsa-miR-324-3p hsa-miR-484

microRNA set: DVL2
